# translation activator activity

Organism: Homo sapiens
Source: miEAA, miRPathDB GO Molecular function mature

microRNAs (3):
- hsa-miR-1301-3p
- hsa-miR-30a-5p
- hsa-miR-5047
